CD4 T cell, Lung
Homo sapiens, CellMarker 2.0

Papers: COVID-19 immune features revealed by a large-scale single-cell transcriptome atlas. Cell 2021 (PMID 33657410)
Tissue: Lung
Condition: normal

Marker genes (6):
- CD8B (CD8 subunit beta): experiment (PMID 33657410)
- CD3E (CD3 epsilon subunit of T-cell receptor complex): experiment (PMID 33657410)
- CD8A (CD8 subunit alpha): experiment (PMID 33657410)
- CD3G (CD3 gamma subunit of T-cell receptor complex): experiment (PMID 33657410)
- CD40LG (CD40 ligand): experiment (PMID 33657410)
- CD3D (CD3 delta subunit of T-cell receptor complex): experiment (PMID 33657410)
